Organism: Homo sapiens
Source: Harmonizome dataset CTD Gene-Chemical Interactions
Set type: chemical
Association: gene-chemical associations by manual literature curation
Measurement: association by literature curation

Genes (35):
PRAM1, NR3C1, RB1, TP53, CYP1A2, CD68, CD33, CDK2, NR1I3, H1-2, RARB, BAX, GFAP, HDAC1, CASP3, CEBPA, FOS, AQP9, BCL2, ITGAM, AHR, PTGS2, CYP1A1, CYP3A4, SPP1,
NES, NR1I2, NOS2, CEBPB, MYC, CD36, CEBPE, HMOX1, CDKN1B, OLR1

Set: tanshinone
Link: http://ctdbase.org/detail.go?type=chem&acc=C021751
